Organism: Homo sapiens
Source: DSigDB
Evidence: approved drug, PubChem bioassay activity

Targets (13):
- AHR (aryl hydrocarbon receptor): Potency 10.5909 uM
- AR (androgen receptor): Ratio Potency (uM) 21.3138 uM; Potency 26.6032 uM; AR Potency (uM) 29.8493 uM
- DRD3 (dopamine receptor D3)
- ESR1 (estrogen receptor 1): Potency 29.8493 uM; ER Potency (uM) 31.0171 uM
- GC (GC vitamin D binding protein): Kd 0.024 uM
- GMNN (geminin DNA replication inhibitor): Potency 21.136 uM
- HSP90AA1 (heat shock protein 90 alpha family class A member 1)
- JAK2 (Janus kinase 2)
- KCNQ1 (potassium voltage-gated channel subfamily Q member 1)
- NLRP3 (NLR family pyrin domain containing 3)
- NOD1 (nucleotide binding oligomerization domain containing 1)
- TDP1 (tyrosyl-DNA phosphodiesterase 1): Potency 9.4411 uM
- VDR (vitamin D receptor): EC50 1e-05 uM; EC50 1.06e-05 uM; EC50 2.6e-05 uM; EC50 0.0005 uM

Compound: calcitriol
